Organism: Mus musculus
Source: Alliance of Genome Resources curated wild-type expression
Aspect: anatomical structure

Genes expressed here (4):
- Bmp5 (bone morphogenetic protein 5): (TS23, RNA in situ) PMID:21267068
- Cdh2 (cadherin 2): (TS23, RNA in situ) PMID:21267068
- Irs2 (insulin receptor substrate 2): (TS23, RNA in situ) PMID:21267068
- Sall1 (spalt like transcription factor 1): (TS23, RNA in situ) PMID:21267068

Further genes annotated to more specific terms (1):
- Pde8b (phosphodiesterase 8B)

Structure: hindlimb digit 1 skin
Identifier: EMAPA:18108
Parent terms: part of hindlimb digit 1; part of hindlimb digit skin
Child terms with annotated genes: hindlimb digit 1 dermis (1)
